MV411
Homo sapiens, Harmonizome dataset Achilles Cell Line Gene Essentiality Profiles

Human acute myelocytic leukemia cell line. (BRENDA Tissue and Enzyme Source Ontology, BTO_0004479)

Set type: cell line
Association: gene-cell line associations by sensitivity of cell line to gene knockdown
Measurement: relative cell proliferation

Increased fitness (323):
TIMM50, PDE3A, ELOC, FOXM1, PECAM1, MMP23A, ZNF436, RBMXL1, RBMX, TFB2M, AHR, SHOX2, ITGAL, TMED10, SLC15A2, PRSS33, ASF1B, GRB2, IMP4, ATP13A2, SLC25A3, ABCC5, PMPCA, MBD6, TM9SF3,
HIBCH, EVX1, POLE2, PSMB2, TMF1, ADGRD1, RPL23AP64, PHACTR4, GTF3A, NR3C2, POLR2A, TAF10, ZNF738, LIN52, HBG1, TCOF1, MAPKAPK5, DNM1L, ZNF84, ICOS, OGT, DOCK2, COPS5, MXRA5, WARS1,
ZNF423, TRAFD1, PVR, CELF2, GRIN1, MED16, MAD2L1, SCN2A, PRSS30P, NEK11, NLN, SLC36A2, BPGM, MMP23B, RAC3, TCF7, TRPM2, DCN, CERT1, CD200R1, FOXP2, NCBP1, IDI1, XIAP, RAB11FIP3,
LAMP2, TIAM1, GZMM, CSAD, SULT1C4, ZNFX1, HDAC10, POLE, RPL22, TRNT1, THRAP3, PRPF31, PNPLA6, FAM13A, HNRNPM, FREM1, TSHZ3, LOC729739, STX17, ELP4, TRHR, TRIM50, ABHD2, PSMA6, DARS1,
SDR9C7, ZNF407, RAB10, SMG1, GLIS1, ANGPT2, SLC26A11, TM9SF2, GPR78, PCCA, PPME1, CIB3, TAF1B, TAS2R5, TMX3, NAPA, DNAJA3, DNTT, FETUB, ALKBH7, RPS11, CHEK2, OGG1, SOS2, ARF1,
THNSL1, ZBTB22, ZNF37A, EIF2AK2, THAP12, CAPZB, OCRL, DLX1, COG2, TRPC4, AKT3, CPB1, AGTR1, TNPO1, NACA4P, NINJ2, APPBP2, OR12D3, GNAQ, EIF4A1, TRPM4, KCTD8, HEMK1, RAB34, MED17,
APOBEC3G, EIF3G, RARA, SMAD9, GK5, MUCL3, PUF60, RASSF3, RBM47, CDC25B, MEF2A, ISX, SNRPA, OR8G5, SUMO2, HTT, GLP1R, LIG3, RBM10, ZNF688, IL10RB, GBX1, CHEK1, RAD23A, MDH1B,
SLC17A5, CARD14, U2AF2, ARL9, MBNL1, ALG1L2, SNRPD2, PAN2, KCMF1, RBPJ, PRMT1, ZFHX3, ZFX, ZNF554, CHD9, UBL4A, UIMC1, AMD1, HTR2C, PEG3, CSNK1E, PRCP, BOK, CSF3R, PLA2R1,
STK32A, LSM7, ALG1, RB1CC1, SPCS2, MAN1A2, PSMC1, ADAMTS3, HCAR2, MMP25, FXN, GNPNAT1, ZNF585A, RRN3, ERP44, POR, ASMTL, CES5A, AKR1A1, NDUFC2-KCTD14, DNAJB11, SYCP2L, PNPLA5, ODC1, ERH,
HPR, KLF15, NCS1, IKBKG, COMT, RPS6KC1, MOGAT1, ZNF432, PSMC5, PPP1R10, ACSS1, NDUFA1, CD8B, ATM, OR52L1, ENSA, EPM2A, NUMB, ADH1B, USP18, RAPH1, KLF13, TAF13, MSANTD2, COX6B2,
INHBA, PGF, RGS11, SPRED2, EIF4B, ATP6V0E1, ZBTB3, AK3, SMPD1, PCDHB10, ENPP5, TUBB2A, PLSCR1, CHN1, TEX30, NUTF2, ECD, KAT14, BCL2L1, COL4A2, UTRN, LUC7L2, TGFBR1, CYP4A22, INSM2,
SERPINA4, UBE2D2, PRPF19, PRPH2, PAN3, CABP1, PHB2, ATP5MC3, ANP32E, FCGR2B, SLC22A9, TMEM130, ATP2A2, FOXB1, SOX7, SLC5A11, MIS18BP1, RAX2, KIT, AVIL, BGLAP, L3MBTL4, TRIP13, IL7, ADHFE1,
SRGAP3, ENAH, ZNF143, ARCN1, MTA3, ALDH1A1, CHST1, PCDHB5, RUVBL2, DHRS4L2, CD79A, RND3, SENP3-EIF4A1, GRSF1, LYRM7, FGFR3, GPS1, EPHA4, POP1, DDOST, CDAN1, LGSN, THOC6

Decreased fitness (264):
OSGEP, PPFIA1, APOH, SIRT2, ARG2, COG3, APBB1, OR7A5, BRCC3, MC4R, RHBDD2, SLC36A1, GFOD1, CYP1A2, ZNF599, IRGC, NCLN, MRGPRD, STAT5B, HNRNPH3, DDX52, FLT3, FKBP9, NES, TRIM27,
CBLL2, ADAM23, GNAI2, FTH1P3, ZNF624, PGRMC2, RAB17, PTS, KRTAP5-2, VHLL, DDX41, TRPM3, PPP4R1, RAPGEF4, NOS2, ZNF610, CLXN, TNFRSF10D, MTHFD2, INMT, ATF6, CHGA, CDH7, ADAMTS13, PSIP1,
TCF3, HYLS1, GPR174, RGR, CACNA1I, INTS12, CX3CR1, XYLT2, NAT8, HAAO, FPGT, CLEC4D, ABHD10, INHBC, AUP1, H2BC13, PSME1, ATP1B1, AOC2, ETV1, ASAH2, OLFM1, LMO7, SET, RASGRP2,
RHOJ, EXOC2, MUL1, SPINK2, METRN, MXD4, KCNB2, NME1-NME2, IL22, TSC22D3, ALAS1, CYP21A2, RAB3A, HCN3, TRIM24, KRT3, OR2L13, MRM2, AKIP1, COBL, DIDO1, RIT1, MED13L, PDIK1L, PLAG1,
CCDC12, ECHS1, RCOR3, NECAB2, KCNJ15, ACO1, PLXNB1, TYROBP, PAQR3, GLS2, FMNL1, ACOT4, GRIN2A, GSK3B, RASL10B, ARHGDIG, GAMT, RLIM, AFF1, SEMA3A, BCKDHA, PDE6G, CPE, OR1G1, ZNF12,
NRF1, DSCAM, BRD2, GRK5, IDH1, MGAT4C, CHRFAM7A, RSAD1, KCNIP4, GPR65, KRT7, STAT5A, GPR107, GRIA2, SLC17A4, SSH3, BAZ2B, WDSUB1, HTR2B, HBD, AKAP10, TOM1, ACAT2, UGT1A4, NDUFB3,
CALN1, KCNJ9, CSK, TRPS1, ACOT2, ZNF213, AXIN2, AFP, ZNF273, MPO, SPINK1, JMJD1C, PRKCSH, H3-4, ABCD2, TSHZ1, NCAPD2, BAG4, PLK4, RLF, NDUFA9, GYS2, PKHD1, TSC22D4, PTPRU,
ZNF708, PURA, MAPKBP1, PNP, CHRNG, ANTXR2, AKT2, ZNF227, BRWD1, RAB6B, RNF19B, IRF2BP2, ABL1, IREB2, CNTRL, MYLIP, BIRC6, CARM1, IL10, SRPRB, CACNG4, GLUD2, APOA2, CDH13, CDA,
SPTAN1, CLNK, FECH, ANKFY1, GVINP1, MYO18A, IGFBP6, ZNF322, SLC5A9, PRDM7, RTRAF, ITGA9, MEX3D, ICAM4, CELA1, ATP10A, H4C16, TRIM36, ARHGAP1, TRPC3, MAP6, EFEMP1, HSD17B2, MAP2K6, PAPOLG,
GCM1, PCDHGC3, ZNF513, UBXN8, EHMT1, PCDHB4, PRDX3, GRIK3, UBTF, TRIM23, AFF4, PLCB2, JUP, TUSC2, NRIP3, MID1, OR2T5, P2RY10, MKRN1, DNAI7, UGT1A7, ADAMTS18, FBXL5, SMARCC1, DSG1,
HSPA2, IL4R, KIR2DL4, TFPI, UCP3, ZNF573, FBH1, IPMK, KRT8, RAF1, ADAMTS1, CYP4F22, SSTR2, PDE6B
